Abetalipoproteinemia
Homo sapiens, Orphanet rare diseases and associated genes

A severe, familial hypobetalipoproteinemia characterized by permanently low levels (below the 5th percentile) of apolipoprotein B and LDL cholesterol, and by growth delay, malabsorption, hepatomegaly, and neurological and neuromuscular manifestations.

Identifier: ORPHA:14
Parent terms: is a Hypobetalipoproteinemia; is a Intestinal disease due to fat malabsorption; is a Neurometabolic disease; is a Rare hereditary metabolic disease with peripheral neuropathy; is a Autosomal recessive metabolic cerebellar ataxia; is a Metabolic disease with cataract; is a Rare disorder with progressive generalized retinal disorder as a major feature; is a Constitutional hemolytic anemia due to acanthocytosis; is a Genetic intestinal disease due to fat malabsorption

Associated genes (1):
- MTTP (microsomal triglyceride transfer protein): disease-causing germline mutation(s), PMID:22378282 PMID:24288038 PMID:23556456
